# epidermis development

Organism: Gallus gallus
Source: Gene Ontology annotations
Aspect: biological process
Evidence codes: IBA biological aspect of ancestor; IEA electronic annotation; ISS sequence or structural similarity

The process whose specific outcome is the progression of the epidermis over time, from its formation to the mature structure. The epidermis is the outer epithelial layer of an animal, it may be a single layer that produces an extracellular material (e.g. the cuticle of arthropods) or a complex stratified squamous epithelium, as in the case of many vertebrate species.

Genes annotated directly (4):
- SPINT1 (serine peptidase inhibitor, Kunitz type 1): involved in, IBA
- SVEP1 (sushi, von Willebrand factor type A, EGF and pentraxin domain containing 1): involved in, IBA
- YBX1 (Y-box binding protein 1): involved in, IEA; ISS
- ZNF750 (zinc finger protein 750): involved in, IBA; IEA

Genes annotated directly: involved in, IEA (11):
A0A8V0YHD2 ACER1 ALDH3A2 ATP2C1 CERS3 EDAR GRHL1 GRHL2 HDAC3 PLOD1 SCEL

Further genes annotated to more specific terms (58):
- TMEM79 (transmembrane protein 79)
- KRT7 (keratin 7)
- KRT75L1 (keratin, type II cytoskeletal 75-like 1)
- KDF1 (keratinocyte differentiation factor 1)
- SFN (stratifin)
- KRT75 (keratin 75)
- JAG2 (jagged canonical Notch ligand 2)
- IL18 (interleukin 18)
- KRT80 (keratin 80)
- ANXA1 (annexin A1)
- TMEM132E (transmembrane protein 132E)
- CLRN2 (clarin 2)
- PAFAH1B1 (platelet activating factor acetylhydrolase 1b regulatory subunit 1)
- KRT17 (keratin 17)
- MYO6 (myosin VI)
- NFKBIZ (NFKB inhibitor zeta)
- MED1 (mediator complex subunit 1)
- UGCG (UDP-glucose ceramide glucosyltransferase)
- CCDC160 (coiled-coil domain containing 160)
- GRXCR1 (glutaredoxin and cysteine rich domain containing 1)
- KCNQ1 (potassium voltage-gated channel subfamily Q member 1)
- KRT5 (keratin 5)
- OVOL3 (ovo like zinc finger 3)
- FA2H (fatty acid 2-hydroxylase)
- GLI1 (GLI family zinc finger 1)
- LOC431300 (keratin, type II cytoskeletal 79-like)
- GATA6 (GATA binding protein 6)
- CSTA (cystatin A)
- MYC (v-myc avian myelocytomatosis viral oncogene homolog)
- EPHA2 (EPH receptor A2)
- HDAC1 (histone deacetylase 1)
- DSP (desmoplakin)
- JAG1 (jagged canonical Notch ligand 1)
- KRT14 (keratin 14)
- ADAM9 (ADAM metallopeptidase domain 9)
- KRT3 (keratin 3)
- ERCC3 (ERCC excision repair 3, TFIIH core complex helicase subunit)
- LOC107055419 (keratin, type II cytoskeletal 7-like)
- ST14 (suppression of tumorigenicity 14)
- WHRN (whirlin)
- PDZD7 (PDZ domain containing 7)
- USH2A (usherin)
- A0A8V0ZYG9
- GRHL3 (grainyhead like transcription factor 3)
- KRT75L4 (keratin, type II cytoskeletal 75-like 4)
- KRT75L2 (KRT75L1 keratin, type II cytoskeletal 75-like 2)
- RHBDF2 (rhomboid 5 homolog 2)
- IFT22 (intraflagellar transport 22)
- ASAH1 (N-acylsphingosine amidohydrolase (acid ceramidase) 1)
- KRT6A (keratin 6A)
- TGM3 (transglutaminase 3)
- MYO3B (myosin IIIB)
- BCR (BCR activator of RhoGEF and GTPase)
- IFT27 (intraflagellar transport 27)
- DLL1 (delta like canonical Notch ligand 1)
- LOC112529929 (keratin, type II cytoskeletal 4-like)
- LOC768978 (keratin, type II cytoskeletal 73-like)
- GATA3 (GATA binding protein 3)

Identifier: GO:0008544
Parent terms: is a tissue development; is a animal gross anatomical part developmental process
Child terms with annotated genes: epidermal cell differentiation (54); epidermis morphogenesis (1); skin epidermis development (12)
